Organism: Dictyostelium discoideum
Source: Gene Ontology annotations
Aspect: cellular component
Evidence codes: IDA direct assay

Genes annotated directly (4):
- pakA (PAKA subfamily protein kinase): is active in, IDA (existence overlaps aggregation involved in sorocarp development) PMID:10545500
- talA (hypothetical protein): located in, IDA (exists during cell migration) PMID:41353402
- abpC (actin binding protein): located in, IDA (existence overlaps chemotaxis to cAMP) PMID:28124777; IDA (existence overlaps cell migration) PMID:28409084
- corA (WD-40 repeat-containing protein): located in, IDA (existence overlaps mitotic cytokinesis) PMID:10098934

GO term: posterior cell cortex
The region that lies just beneath the plasma membrane in the part of a cell that is closest to the posterior as defined by the developing, or existing, anterior/posterior axis.
Identifier: GO:0061803
Parent terms: is a cell cortex region
